GO term: bombesin receptor activity
Species: Gallus gallus
Database: Gene Ontology annotations
Description: Combining with bombesin to initiate a change in cell activity.
Identifier: GO:0004946
Parent terms: is a neuropeptide receptor activity
Aspect: molecular function
Evidence codes: IEA electronic annotation

Genes annotated directly (2):
- NMBR (neuromedin B receptor): enables, IEA
- BRS3 (bombesin receptor subtype 3): enables, IEA
